intracellular sterol transport
Dictyostelium discoideum, Gene Ontology annotations

The directed movement of sterols within cells.

Identifier: GO:0032366
Parent terms: is a sterol transport; is a intracellular lipid transport
Child terms with annotated genes: intracellular cholesterol transport (1)
Aspect: biological process
Evidence codes: IBA biological aspect of ancestor; IEA electronic annotation

Genes annotated directly (1):
- DDB_G0290221 (hypothetical protein): involved in, IEA

Genes annotated directly: involved in, IBA (4):
- DDB_G0267942 (GRAM domain-containing protein)
- DDB_G0272144 (hypothetical protein)
- DDB_G0272406 (hypothetical protein)
- DDB_G0275287 (hypothetical protein)

Further genes annotated to more specific terms (1):
DDB_G0289755
